# GO0014074 response to purine containing compound

Organism: Homo sapiens
Source: miEAA, miRWalk GO mature

microRNAs (29):
- hsa-let-7b-5p
- hsa-miR-103a-3p
- hsa-miR-107
- hsa-miR-122-5p
- hsa-miR-125b-5p
- hsa-miR-1301-3p
- hsa-miR-151a-3p
- hsa-miR-15a-5p
- hsa-miR-15b-5p
- hsa-miR-16-5p
- hsa-miR-185-5p
- hsa-miR-186-5p
- hsa-miR-18a-5p
- hsa-miR-191-5p
- hsa-miR-192-5p
- hsa-miR-195-5p
- hsa-miR-19b-3p
- hsa-miR-215-5p
- hsa-miR-26a-5p
- hsa-miR-26b-5p
- hsa-miR-3176
- hsa-miR-335-5p
- hsa-miR-342-5p
- hsa-miR-424-5p
- hsa-miR-503-5p
- hsa-miR-769-3p
- hsa-miR-877-3p
- hsa-miR-92a-3p
- hsa-miR-96-5p
